chemokine production (GO:0032602)
Mus musculus, miEAA, GO Annotations indirect mature

microRNAs (16):
- mmu-miR-27a-3p
- mmu-miR-146b-5p
- mmu-miR-489-3p
- mmu-miR-124-3p
- mmu-miR-203-3p
- mmu-miR-27b-3p
- mmu-miR-3065-5p
- mmu-miR-487b-3p
- mmu-miR-31-5p
- mmu-miR-128-3p
- mmu-miR-1193-3p
- mmu-miR-150-5p
- mmu-miR-376b-3p
- mmu-miR-15a-5p
- mmu-miR-26a-5p
- mmu-miR-340-5p
